# Octamer

Organism: Homo sapiens
Source: Harmonizome dataset MotifMap Predicted Transcription Factor Targets
Set type: transcription factor
Association: target gene-transcription factor associations predicted using known transcription factor binding site motifs
Measurement: association by computational motif search

Genes (165):
CSRNP3, H2AC20, FGF4, INTS6L, TMEM54, GPR107, PRKG1-AS1, ATF2, FUBP1, SLEAR, SPRED1, GADD45A, NFE2L1, SYNE1, CCDC28B, AP3M2, OR10J1, PLPPR2, HMX2, DLX6, LOC100132078, DCT, ZNF618, DRD2, CDC25B,
TSPAN13, PDE1A, SLC39A13, H2AC12, STK3, PRDM1, HOXA1, EYA2, LRP4-AS1, ZDHHC23, H2AC4, LOC440040, CPS1, DCLRE1C, SPMIP8, TMTC2, CXCR4, MYBPC1, CLRN1, MAP3K8, H2AC6, MIR5700, LOC100505835, KRTAP7-1, IGIP,
MIR135A2, MT-TA, WNT10B, IL25, SYNPR, DACH2, STAC3, KIAA1217, GPM6A, SNORD27, H2BC10, SMIM18, FGF8, MIR591, SPOCD1, TLL1, TSNAX, FLJ13224, ZSWIM6, RASSF5, NAV2-AS5, AKAP1, LCOR, SYT14, FRMD4B,
CEP128, SNORD58A, POU2F3, ANKRD29, TOP1, ZFPM2, NBR2, CACHD1, RFX3, MAST2, HNF4G, PTCH1, MIR9-1HG, ADGRL3, SLCO3A1, TBX4, FBXO24, C12orf57, CADM2, IRX6, ZNF462, MIR592, H2BC18, RPGRIP1L, H2BC14,
PTEN, DLG3, BAZ2A, LINC00701, DYNC1I1, PCDH9, ZC3H12C, ARHGAP6, LYN, ELF3, H2AC11, TRPM3, SREBF2, H2AC8, ANKRD13A, ITGB6, PRRC2A, SKOR2, MIR1301, LOC643355, LIPG, ATF7IP, EMC3, ITPRID1, ADGRL2,
CDK2, CCN1, ABCA6, SCAF1, MID1IP1, VPREB3, MUC15, PROX1, PRRX1, IGDCC4, ZIC3, PPM1K, SH3GL3, SPIB, SMARCA2, ARB2A, LINC00923, MBNL2, ADNP2, SAMD4A, ABCB4, KCNJ1, SRF, NR2F2-AS1, ATXN1,
RAB4B, MIR3175, NRP2, TSPO2, PRKG1, TNFAIP6, CDHR3, FOXP2, CHD9, SNORD81, EHF, TSNAX-DISC1, RAB4B-EGLN2, LOC400620, POU2F1
